Organism: Homo sapiens
Source: ChEA3 tissue library, upper GI
Content: genes co-expressed with the factor in samples of this tissue

Co-expressed genes (300):
KPNA5, FAM106A, ZNF662, MORC1, AKAP11, MIR1915HG, NPM1P24, GOLGA2P9, C2orf92, ZNF12, HINFP, SLC10A1, IGSF22, RPL13AP2, RPAP2, ASB3, C19orf25, PARP15, TFPI, SYT17, C6orf163, SCN7A, ZSWIM5P1, PCM1, PTPRN2,
INO80C, FAM241A, SAG, AC139103.1, FOXO1, GSTA5, SRRM4, RP11-603B24.1, RP11-65B23.3, MTRNR2L11, TIMM8A, RP11-517P14.7, CERT1, PNLIPRP2, TBC1D8B, ORC4, ZNF8, MIPOL1, HSPD1P8, CCDC122, RP1-164F3.8, ZSCAN18, NOPCHAP1, ZNF471, ZNF506,
ADAM32, MYO9A, REV3L, KIAA1328, AC007229.3, FLRT2, CYSLTR1, PBRM1, KCNF1, AL136097.1, PGPEP1, CCDC144A, RP11-172F4.2, ABCC9, TNFRSF19, ZNF37BP, RP11-52B19.10, MROH7, ZNF480, SMAD2, CDKL5, RP11-378G13.2, SLC35E3, CEP41, ZNF440,
ADAMTSL3, RPS6KA5, ZNF101, CFLAR, MT-ATP8, CLN5, THOC2, GS1-124K5.12, MOG, CCDC169, FRK, CATSPERD, MGAT4C, DDHD1, MCF2L2, KRT18P5, TMEM45A, SZT2, CSMD3, CFAP54, OR6M2P, KCNK6, TPTEP1, FAM120C, ZNF37A,
FSIP2, POLR3GL, FBXO15, HIC1, RP11-401N16.2, AL353662.1, KYNU, PCDHA4, SCAF11, KCNV1, LCLAT1, BAD, KIF5C, RP11-574F21.3, FAM228B, MTRNR2L1, RP11-536C10.3, TMEM86A, ELF2, MYLK3, RP11-124L9.2, NAV3, METTL8, FCRL5, PLCH1,
FCRL1, EYS, INTU, CYP46A1, STAU2, ZNF445, AKAP12, CNR2, TMEM212, HMGB3P20, ZCCHC2, MTRNR2L6, CNKSR3, WDPCP, MMS22L, CLN3, TRIM44, RP11-420H19.3, GCLC, CTC-550B14.1, TRAPPC3L, ZC3H11D, CFAP144P1, TRAPPC2, BLOC1S6,
WAC, ADH4, TMEM39A, POGZ, GPR137C, CCDC159, ADAM18, TTC7B, ERVW-1, AC012671.2, SHISA9, RP11-241F15.10, LINC02898, RPS20P24, PM20D1, FAM153A, PRAMEF14, PPIP5K2, ZNF850, BDH1, POTEB3, XAF1, CCDC149, TMEM214, ZBTB37,
ZNF280D, BTBD1, FRMD5, TNNT3, ZNF443, PDE4DIP, FER, MECOM, DNAI4, RP11-404O13.4, ZKSCAN2, GTF2H1, ZNF713, NFX1, CCDC90B, HYAL4, ATP9B, PPIAL4G, RP11-416H1.1, GASK1B, PPIAL4A, PADI4, COA4, THSD7B, PRDM5,
MAP3K13, HTRA4, PCDHGB9P, DSTYK, KLHL7, BTBD19, SYTL2, SRR, FANCD2, ARL3, KCNJ6, FAM221A, SLC9A4, MAB21L3, BTG3P1, ZSCAN30, TRIM72, RASSF8, PKNOX1, RP11-521A24.1, CA5A, NIM1K, OPHN1, RNF125, AC008132.13,
TMEM187, SOD2, CGNL1, SULT1B1, MTRNR2L12, HDX, RP11-306I1.1, ZNF493, REL, CCDC186, AC073065.3, RPL23AP74, NEDD4, IGHVII-30-43, LIN54, CFAP74, PXMP4, KLRD1, PUS7L, PBX3, PBX1, PLK4, RP3-347M6.1, KPNA3, CACNA2D3,
ZNF382, ASTN2, ZNF585B, P2RY11, PYGO1, MRPL42, FAM238B, ZNF791, METTL21A, MEIOC, CFAP69, RP11-814E24.1, C15orf40, HLA-V, SSPOP, DHRS1, SIM1, WSB1, TBC1D29P, ODF2L, LHCGR, FBXL8, ZNF714, HLA-DQA1, AP4S1,
PEAK1, RILPL1, PLA2G7, SPINK9, MTRNR2L8, FMO5, RWDD2A, ATXN3, PLEKHA1, SLC25A16, C2orf81, CATSPERT, PRSS54, SPATA6L, BORCS7-ASMT, CCND2, L2HGDH, RAB33B, RP11-566K19.12, NFXL1, NUPR1, CNNM1, C2CD3, NDUFA5P11, ADGRD2

Transcription factor: ZNF91 (zinc finger protein 91)
